Intellectual Disability
Homo sapiens, DisGeNET, all sources

UMLS: C3714756
Class: Mental or Behavioral Dysfunction

Score 0.3 or more (447):
SCN8A, SLC2A1, NAA15, NDST1, ERLIN2, PHIP, GAMT, YY1, KDM5C, MED13L, PRRT2, TRMT1, SC5D, UROC1, BDNF, MECP2, PAX6, SLC6A8, TH, SYNGAP1, PQBP1, ACBD6, SHANK3, CHD8, DYNC1H1,
MTOR, GRIN2B, DEAF1, MYT1L, PHF21A, PTCHD1, DDX3X, MEIS2, CTCF, ZDHHC9, RAB39B, DHCR7, HIVEP2, PTEN, RAC1, POGZ, KANSL1, HNRNPU, TAF1, PACS1, NSD1, ZC3H14, CA2, CAMK2A, CDC42,
EIF2S3, GRIN1, NF1, ST3GAL3, MED23, HDAC4, RLIM, TBC1D7, TMCO1, PUS7, NSUN2, TTI2, ALDH3A2, DNMT3A, PMM2, PYCR1, RORA, SCN1A, SCN3A, TAF2, TRIO, RAI1, SETD2, BCL11A, LINS1,
KCNQ5, STRA6, LAS1L, GPT2, C12orf57, CHAMP1, ADSL, ASAH1, CA8, CAMK2B, DCC, FGFR2, FOXG1, GABRB2, GNAS, HNRNPK, LRP2, NAGLU, NFIA, PPP2R5D, SET, SLC1A4, SMARCC2, TAT, YWHAG,
FRMPD4, ZBTB24, BCKDK, TLK2, CIC, PACS2, CUX2, KIF4A, SIN3A, SETBP1, SACS, SCAPER, ACTL6B, ATP8A2, AHI1, ELP2, ASH1L, KMT2C, UBA5, ARMC9, WDR26, SERAC1, METTL23, CCBE1, WDR62,
KIF7, ADRA2B, ASCL1, ASS1, BRCA1, CACNA1B, ENTPD1, CSTB, EPB41L1, BPTF, FMR1, FOLR1, FUCA1, FUT8, GALE, GALT, GNB1, GRIN2D, BRF1, HMGB3, STT3A, KCNA2, PEX6, PGM3, PPP2R1A,
PTS, PURA, RARS1, DPF2, SLC1A2, SOX4, SPR, SURF1, TAF6, TBCD, TCN2, VRK1, XPA, PCGF2, ALDH5A1, PDHX, CDK10, PRKRA, ALDH4A1, CACNA1G, LARGE1, NRXN1, PUM1, CERT1, AASS,
STAG1, APC2, SDCCAG8, NT5C2, RHOBTB2, SYNE1, SPECC1L, SUZ12, NUP62, KIFBP, DLL1, RRM2B, PIGP, GTPBP2, P4HTM, RNF125, RBM28, BBS7, OSGEP, INPP5E, BCL11B, TCTN1, SRD5A3, KLHL15, PUS1,
TRIM8, HYCC1, TSEN15, ARL13B, STT3B, USP27X, MIR17HG, PET100, SRGAP3, SHANK2, MEF2C, WAC, BRWD3, WASF1, ZMYND11, SHROOM4, AFF3, MAP1B, TCF20, STAG2, PUF60, PGAP2, LARP7, SNX14, DLG4,
GRIA2, LETM1, LSS, NSD2, H4C3, H4C2, ST3GAL5, CHL1, MAN1B1, NXF5, ZMIZ1, PRR12, PUS3, MED12L, PTRHD1, ACTL6A, APC, CDH2, CHD3, DDX6, DYNC1I2, EEF1B2, MN1, PPP1R12A, NFIB,
NR4A2, PPP2CA, RAC3, RALA, KDM5A, SOX9, VAMP2, SYT1, SLC35A2, ZNF142, TUBA1A, TRRAP, KLF7, AP4M1, RAB11B, NRXN2, AKAP6, IQSEC1, CNKSR1, PITRM1, WDR4, CAPN10, SUPT16H, KLF8, ZNF292,
MAPK8IP3, FBXL3, AGO1, ZBTB11, DISC1, METTL5, TRAPPC4, KDM3B, OXR1, WDR45B, SLC4A10, FHIP2A, ZNF462, ALG13, L2HGDH, TRPM3, LMAN2L, DOCK8, KAT8, NTNG2, MFSD2A, ALKBH8, ARL14EP, SCAMP5, PHACTR1,
LAMA1, AGMO, ACY1, ADK, PARP1, AP1B1, NUDT2, ASTN1, ATIC, ATP1A1, CACNA1E, CALCA, CASP2, CCNA2, CDK8, AP2M1, TPP1, SLC31A1, CTNNA2, DHPS, DIAPH1, ATN1, E2F3, FASN, FDFT1,
GABRA2, GFER, GOT2, GRIA1, HTT, HEXA, HK1, HMGCL, INPP4A, KARS1, KIF5A, MAB21L1, MCC, MTF1, NSF, NTF4, ODC1, CDK16, PDGFRB, POU3F3, PRKCG, PCYT2, RALGDS, RGS7, SLC6A3,
SMARCD1, UGP2, UMPS, VIP, RNF113A, ZMYM2, CSDE1, H3-4, RNASET2, EIF3F, SNX3, RAB11A, PEX11B, SLC5A6, BRSK2, ZMYM6, GTF3C3, QKI, PIGB, PREPL, SETD1A, TMEM94, EIF4A3, ZBTB40, MED13,
FARSB, FRY, HNRNPR, TFG, RNASEH2A, MSL3, ASCC3, TREX1, RNF13, WDR37, ACIN1, KDM6B, FBXW11, AP4E1, BRD4, MACF1, ACOT9, PISD, RTTN, PTPN23, TANC2, NBEA, PYCR2, KCNK4, ATL1,
TMX2, IER3IP1, PCDH12, GON4L, QRICH1, ADPRS, UBR7, VPS53, ZCCHC8, RABL6, POLR3B, TBC1D23, PECR, KMT2E, NXF4, CCDC47, TAOK1, ACE2, ZNF335, TFB2M, PJA1, TMEM135, TSEN34, TRAPPC6A, NKAP,
RNASEH2B, MAP7D3, TSEN2, COL18A1, LNPK, SNX27, EIF2A, RNASEH2C, COQ5, CNDP1, PNPT1, ZNF526, TBC1D20, PIGU, LGI4, FCSK, ALG14, TET3, RALGAPA1, TSEN54, OR5M1, IQSEC3

Score 0.1 to 0.3 (1073):
ACTB ATR ATRX DLG3 AFF2 L1CAM OPHN1 PAK3 SOX3 CDKL5 TSC2 WT1 MED12 HUWE1 IQSEC2 ADNP FOXP1 ARID1B NLGN4X PCDH19 TRAPPC9 ARX NEXMIF STS CTNNB1
GRIA3 SCN2A TSC1 TUSC3 USP9X CASK SATB2 CNTNAP2 SETD5 TBC1D24 STXBP1 UBE2A CUL4B AUTS2 UPF3B CREBBP KCNQ2 RPS6KA3 SMS TBR1 CTNND2 ACSL4 FKTN GDI1 POMT1
MBD5 TBL1XR1 PHF6 ARID2 APP CHD2 DCX HCFC1 KIF11 LAMP2 OCRL PAH SMARCA4 SOX5 BRPF1 HERC1 PHF8 ANKRD11 POMT2 THOC6 KIF1A AVPR2 GRIN2A H1-4 KMT2A
PAFAH1B1 SMARCA2 NR2F1 UBE3A KMT2D NAA10 SLC4A4 SZT2 KAT6B CHD7 PIGV THOC2 MCPH1 VPS13B ATP1A2 CHRNA7 DPH1 EZH2 GRM1 IGF1 NONO NTRK1 RPL10 SLC6A1 SMARCB1
SON TCF12 TRPS1 SMC1A ARID1A PPM1D EED AIFM1 EFTUD2 TECR AKT3 ZBTB18 WDR45 NIPBL BSCL2 WWOX NLGN3 DYM FERRY3 HECW2 CC2D2A FKRP EHMT1 FBXO11 ASXL3
ADAT3 UBR1 AQP2 CACNA1A CBS CHD4 CHKB DAG1 CYB5R3 DNMT3B EEF1A2 ELN EXT1 FGFR3 HSD17B10 HNMT HRAS IGF1R KCNH1 LAMA2 MAOA NFIX NHS PDE4D PIK3CA
POLA1 PPP1CB PSMD12 SKI SMARCE1 SNAP25 SOX11 TPO TWIST1 ZNF711 KAT6A OGT OFD1 PRSS12 CDK13 HERC2 ARHGEF2 TRIP12 RBM8A ATP6AP2 WARS2 PNPLA6 TNIK ZFYVE26 ZBTB20
GMPPB KCNK9 INPP5K PRMT7 CNNM2 POMGNT1 HDAC8 FMN2 STEEP1 SIL1 MBOAT7 FBXO31 PGAP1 DCAF17 SPG11 WDR73 TRMT10A HEPACAM ASPM ACTG1 AKT1 ASL ATP6V1B2 BBS2 BRAF
CDH15 CENPE ERCC8 AP1S1 COL2A1 COX8A CPS1 CSNK2A1 DPAGT1 DPP6 DPYD EFNB1 CLN8 ERCC2 ERCC6 EXT2 FBN1 FLNA FOS GABRA1 GABRB3 B4GALNT1 GK GPC3 GLDC
GLI2 GLI3 GLRB GRIA4 GRIK2 GTF2I GUSB HBA1 HBA2 HNRNPH2 IDUA ITGB6 ITPR1 KCNB1 KCNJ1 KCNJ10 LAMB2 MAG MYCN NEU1 NPHP1 OTX2 PAX3 PC SLC26A4
PEX1 PEX7 PGK1 PIGC PITX3 PLP1 POU1F1 MAPK1 MAPK10 MAP2K1 PRODH NECTIN1 PEX2 QDPR RHO ROM1 SALL1 STIL SLC1A1 SLC25A1 SOX2 SPAST SYP TBX1 TBCE
HNF1B TGFBR1 TGIF1 TSHR VLDLR ZNF148 CRADD SYNJ1 SMC3 LONP1 RECQL4 ZNF592 DNAJC6 RUSC2 TECPR2 KIF14 AMMECR1 DGCR2 ABCC9 TUBB3 AGPAT2 GNB5 CPLX1 MID2 KPTN
NTNG1 CNKSR2 DHX30 RAB3GAP1 EMC1 KANK1 EXOC6B DDHD2 WASHC4 PIGN TCTN3 CYFIP2 SRPX2 CCDC22 GMPPA NSDHL KMT5B RSRC1 MBTPS2 TDP2 RAB23 MAGEL2 TMLHE ASXL2 CWF19L1
TENM3 HHAT TWNK KIDINS220 COG6 DOCK6 DIP2B TRAPPC11 SMOC1 CEP290 CLPB BLTP1 LINGO1 UBE3B RSPRY1 PGAP3 NLRP3 COX20 WDR81 B3GALT6 AMER1 B3GALNT2 TMTC3 VWA3B BRAT1
EBF3 PIGW SUMF1 TMEM240 AARS1 ABCA4 ACAT1 ACTA1 ACTA2 ACVR1 AGA AHCY AHR AHSG ALDOB ALOX12B ALX3 AMT ANK1 ARCN1 ARG1 ARHGDIA ARL3 ARSA ARSD
ASPA RERE ATP1A3 ALDH7A1 ATP5F1E ATP6V1A ATP7A ATP7B BBS1 BBS4 BCKDHA BCKDHB BCR BCS1L BRCA2 BUB1 BUB1B CA4 CAV1 SCARB2 CDC6 CDH11 CHAT CHD1 LYST
CLCNKA CLCNKB CLN3 CLN5 CLTC CNGB1 CNGA1 COL3A1 COL4A1 COL13A1 COX6B1 COX7B COX10 COX15 CRKL CRX CTH CYP24A1 CYP27A1 DBT DDX11 DHCR24 DKC1 DMD DNM1
DNA2 DPYS DVL1 DVL3 DYRK1A ECE1 TYMP EDN3 EDNRB MEGF8 EP300 ERCC3 ERCC4 ERCC5 ERF EVC EXTL3 EYA1 FANCA FANCC FANCD2 FANCE FANCB FANCF FANCG
FBP1 GPC4 FGF8 FGF12 FGFR1 FOXI1 FOXE3 FOXE1 FLI1 FLII FLNB FMR1 FRG1 FTL KDSR FZD2 GABRD GABRG2 GAD1 GAS1 GATA1 GATA6 GATM GBE1 GCK
GCSH GDNF GGT1 GHR GJA1 GJA5 GJA8 GJB2 GJB3 GLB1 GCLC GLI1 GLRA1 GLUD1 GNAO1 GNAQ GNS GPI GSS GUCA1B GUCY2D HADHA HADH HCCS HELLS
HNF4A HNRNPA1 HNRNPA2B1 HPRT1 HSPG2 HTC2 IARS1 IDH3A IDH3B IGBP1 RBPJ IMPA1 IMPDH1 ITGA7 KCNA1 KCNC3 KCNJ11 KCNJ13 KIT KRAS KRT81 KRT83 KRT86 LAMB1 LFNG
LHX1 LIG4 LIMK1 SMAD4 MAF MAK MAN2B1 MANBA MC2R MMP2 MMP14 MOCS1 MTR MT-TN MT-TS1 MMUT MVK MYH7 MYL2 MYO5A MYO7A MYO9A NAGA NBN NDUFB8
NDUFS2 NEK2 NEUROD2 NODAL NOTCH1 PNP NPC1 NRAS NRL NRTN NTRK2 ROR2 OPA1 ORC1 ORC4 OTC PRDX1 PARN PAX1 PAX2 PCCA PCCB PCNT CHMP1A PCYT1A
PDE6A PDE6D PDE6G PDE6B PDHA1 PEPD PEX12 PHKA2 PHKG2 PLAGL1 PODXL POLG POR PPARG CTSA PPP3CA PPT1 PRKAR1A MAP2K2 PROP1 PRPS1 MASP1 PSEN1 PSEN2 PSPH
PTCH1 PEX5 ALDH18A1 RAD51 RAD51C RAF1 RANBP2 RARB RB1 RBBP8 RBP3 PRPH2 RET RFC2 RGR RLBP1 RMRP ROBO1 RP9 RP1 RP2 RPGR RPE65 SAG SCN4A
SCO1 SDHA SDHB SDHC SDHD SGSH SHH SIX3 SLC5A5 SLC12A1 SLC16A1 SLC18A3 SNAI2 SMARCA1 SMO SMPD1 SNRPB SNRPN SORL1 SOX10 SRP54 SSR4 STAR ABCC8 VAMP1
CNTN2 TCF4 HNF1A CRIPTO TERT TG TKT TPM2 TPM3 TRH TUB TULP1 USH2A CLRN1 KDM6A VCP BEST1 CLIP2 WFS1 WNT5A XRCC2 XRCC4 ZIC1 ZIC2 ZBTB16
BSND ALMS1 LHX3 SHOC2 AAAS ALX1 IFT88 AP3B2 GAN MKKS DGCR6 ESS2 RBM10 LAGE3 COLQ CDC45 PLA2G6 GNPAT KCNAB2 IKBKG TP63 JRK DCHS1 PTCH2 GPAA1
MPDZ SUCLG1 HESX1 PROM1 CACNA1H FOXH1 PHOX2B KYNU BAZ1B SLC7A7 PIGQ USP8 PRPF4 PRPF3 CTDP1 SLC6A5 BUB3 HACD1 LRAT ADGRG1 TRIP13 SNAP29 PLAA EIF2AK3 PIGL
ADAMTS3 PMPCB POLR1C GABBR2 GTF2IRD1 IQCB1 CEP57 RUBCN SEMA3E CEP104 IFT140 DHX38 KIAA0586 PTDSS1 KIAA0753 WASHC5 AP5Z1 ARNT2 SLC12A6 SCO2 NR2E3 GPC6 USH1C RAD50 SLC25A15
TOPORS CD96 GPHN CWC27 TRAIP RXYLT1 ABCA7 CACNG2 TUBB4A YAP1 TOMM40 MAD2L2 MERTK PIBF1 COG5 SEC23B SEMA3C CIB2 SLC35A1 NPC2 COLEC10 TXNRD2 PRPF8 EBP DLL3
CERS1 YME1L1 PLK4 GJB6 FTCD PDE10A SRCAP CLP1 MAPRE2 SPINK5 IFT27 B4GAT1 CIT POLR3A IL1RAPL1 PLPBP PNKP CHSY1 FASTKD2 TRAK1 TRIM32 CEP152 SNRNP200 ZNF423 TAB2
PMPCA KATNIP RPGRIP1L NEDD4L ARHGEF18 CRB1 GRIP1 GPR161 SLC35A3 ETHE1 SLC39A14 NNT ATP6V0A2 ARL2BP ORC6 FRRS1L AIPL1 PRPF6 RAB3GAP2 FSCN2 NDUFAF3 SH2B1 PARS2 MMACHC NECAP1
PRPF31 IFT172 PHGDH TINF2 SLC17A5 TBL2 B9D1 AFF4 TUBGCP4 COQ2 BBS9 AHDC1 MMADHC FLVCR1 UBE2T DUOX2 CDON IMPG2 SOST GMNN WDPCP YARS2 MLXIPL ABHD5 MRPS2
SBDS SAR1B CRBN TACO1 TMEM216 DACT1 UFC1 TMEM138 UFM1 DYNC2LI1 PTRH2 SUFU RTEL1 MAP3K20 RIPK4 GPR88 NANS TREM2 DGCR8 NDUFB11 DLL4 LZTFL1 UGT1A1 PDP1 SLC6A20
TRIT1 CC2D1A BCOR MKS1 AGGF1 FANCL DARS2 RFWD3 ATAD3A FANCI YY1AP1 SLC29A3 ACER3 NOP10 NHP2 FRMD4A WDR11 SPATA7 VPS11 CPAP KIZ KLHL7 MRAP MCCC1 KIF15
HYMAI KNL1 RPGRIP1 SELENON MCOLN1 SLC12A5 ARHGAP31 HACE1 NUFIP2 KIAA1549 RNF213 ZSWIM6 FANCM SLC7A14 EPG5 NLRC4 ALOXE3 SLC5A7 AGBL5 ALX4 PIEZO2 ELMO2 PRDM16 CDH23 MCCC2
XYLT1 XYLT2 IFIH1 IRF2BPL SEMA4A LMBR1 NXN ARV1 NMNAT1 PORCN ACD TMEM237 PCDH15 CPLANE1 COLEC11 CCDC28B FA2H GNPTAB SLC52A2 TMEM231 CARS2 EFL1 FAT4 ROGDI PALB2
BBS10 SLC25A22 ALG9 ZNF408 CSPP1 TCTN2 DHDDS FRAS1 IFT74 OPA3 CEP63 SLC2A10 CDT1 DDX59 CDCA7 BRIP1 ARL6 ATRIP FAM161A FAR1 SLITRK6 POMK TMEM107 COA8 COG8
SLX4 NKX6-2 HES7 PIGO LMNB2 POMGNT2 ATAD1 DISP1 COX14 USP45 ALG2 TUBGCP6 LHX4 LYRM7 TMEM67 CDHR1 STRADA GORAB BBIP1 MGME1 REEP6 CEP41 NACC1 SLC46A1 SLC52A3
CYP2U1 TOE1 NUS1 TTC8 CANT1 USH1G MICOS13 GJB4 SYT2 PROKR2 TANGO2 DIS3L2 BBS5 ZNF513 DNAJC19 GLYCTK EVC2 DNAJC21 RIPPLY2 MPLKIP HGSNAT PRICKLE1 B3GLCT RDH12 MESP2
DSG4 SIK1 CKAP2L SLC36A2 CEP120 KCTD7 ESCO2 CFAP418 SASS6 TMPRSS6 BBS12 LCA5 LDHD TUBB HYLS1 SEMA3D SYT14 SLC13A5 CAVIN1 EOGT FAM149B1 KY SLC6A19 ARSI FREM2
RD3 EYS ZFP57 TUBB2B HCN1 CERKL AGRN PCARE IYD MYMK GDF6 SAMD12 GTF2H5 DUOXA2 ALG11 CCDC88C CISD2 D2HGDH CRPPA PRCD KLLN RNU4ATAC DEL11P13

Score below 0.1, mostly text-mined (643):
VCX3A, FMR1-IT1, BANF1, ZEB2, ARHGEF9, FTSJ1, APOE, TSPAN7, TP53, GATAD2B, MTHFR, ABCG2, ZC4H2, MIR137, AGTR2, CLCN4, IL6, MAPT, PRKN, SLC16A2, XIST, EIF2S3, CDK5R1, AP1S2, DOP1B,
WASF2, AP4B1, CNTN6, MUL1, KIRREL3, CBLL2, NR0B1, AR, CD38, CSNK2B, DCR, DIO2, EIF4E, G6PD, KCNQ3, OPN1LW, BRD2, SIM2, UROD, XIC, TNFRSF10C, AIMP1, KMT2B, KDM5B, CYFIP1,
CAMTA1, DICER1, PAG1, DNAJC12, PCBP4, ENOPH1, NPAS3, MAGT1, TBCK, CNTN4, ZNF674, ERGIC1, ANK3, FOXL2, CACNA1D, CALCR, CALR, RUNX1, CDK5, COL4A5, COMT, DLD, DLX1, DSCAM, FRA12A,
GNAI2, GPD2, GRM5, HMGB1, HOXA1, HSPA9, IDH1, IDS, IL1RAP, JARID2, KCNC1, KCNMA1, LMX1A, MID1, MYT1, NOP2, NRCAM, PAK1, PDGFB, PIK3CB, PIK3CD, PIK3CG, POU3F4, PTPA, CLIP1,
SOD1, FXR1, H4C9, H4C1, H4C4, H4C6, H4C12, H4C11, H4C8, H4C5, H4C13, H4C14, MBD2, SEMA5A, ARHGEF6, SLC9A6, WDFY3, SETD1B, UBR4, RBFOX2, GREM1, VCX, ELP4, DCPS, PLA1A,
RBFOX1, PIGG, CMAS, CYP26B1, ADGRG6, DIPK2B, EDC3, MED25, KATNAL1, FOXP2, CDCA5, MRGPRF, H4C16, ZDHHC15, ASXL1, C9orf72, JMJD1C, NALCN, RAB40AL, ZNF81, H4C15, LOC102724560, ABCA2, ADA, ADCYAP1,
ADD3, ADRB2, ALAS2, ALB, AMH, AMHR2, AMY1A, AMY1B, AMY1C, SLC25A5, ANXA1, APEX1, KLK3, AQP9, ARHGAP1, ARHGAP4, ASMT, ATM, ADGRB3, BCHE, CACNA2D1, CACNB4, CAMK2G, CASR, CAT,
CAV3, RUNX1T1, CD59, CDKN2A, CENPF, CHRM5, CLCN5, CLIC2, CLK2, CMD1B, CNTF, COL1A1, MAP3K8, CPE, CRP, CSH1, CSH2, CTBP1, DBN1, DCN, DES, DLG2, DLX2, DLX3, DMPK,
DRD2, DRD4, RCAN1, EEF1D, EFNB2, EGFR, EIF2S1, EMX1, EPHB2, EPS8, ERBB4, EYA4, ETS2, F9, FCN2, FGF13, FOXF1, FOXC1, FLT1, FRA2A, FUS, GABRA5, GARS1, GCHFR, GDF10,
GDI2, GDI2P1, GH1, GHRH, GRIK4, GRM7, MSH6, GUK1, NRG1, UBE2K, MNX1, HLA-DPB1, HNRNPH1, HOXD13, AGFG1, DNAJA1, HSPA4, IGSF3, DNAJB1, HTR1A, HTR2B, HTR7, IDH2, IL1A, IL1B,
IL1RN, IL12A, ITGA6, ITGB2, JUN, ANOS1, KCND3, KCNJ2, KCNJ6, KCNJ16, KIF5C, KRT7, LAD1, LDHA, LEPR, LIMK2, MAN2C1, MAOB, MAP6, MATN1, MBP, MBS1, MGMT, MGP, MIP,
MNAT1, MPZ, MRC1, MSH2, MSMB, MST1, MT-ATP6, MT-CYB, MT-ND1, MT-ND4, NR4A2, NAB2, NCAM2, NUCLEOLIN, NDP, NEB, NEDD4, NEFH, NEFL, NELL2, NEUROD1, NFIC, NGFR, CNOT3, NPAS1,
OMG, OXA1L, PAFAH1B3, PBX1, SERPINA4, PIGA, PIP, POU3F2, PPP2R2B, PPP2R2C, PPP2R5B, PRKG2, RELN, PSD, PTH, RAB3A, RAD21, RAG2, RASA1, RBL2, RENBP, RIT1, RORB, RPS6, RXRG,
RYR2, S100A9, SARS1, ATXN1, CCL4, TRAPPC2, SRSF2, ITSN1, SIM1, SLC1A3, SLC6A4, SLC6A7, SLC6A11, SLC12A3, SNRPA, SNRPE, SOD2, SPOCK1, SPTAN1, SRY, ST14, SULT1E1, STX3, SUOX, SYN1,
TAF13, TAL1, TBP, TBX3, TCOF1, TRD, TGFBR2, THRA, TLR4, TSPAN6, TNR, TOP1, TOP2A, TOP2B, TPI1, TPR, TRPC5, TTR, TUBG1, HIRA, UBA7, UCN, YWHAE, ZNF41, RNF112,
AIR, USP7, RAB7A, GLRA3, FOSL1, USP11, BRAP, CDC42BPA, PPFIA2, PEX3, MADD, SLC25A12, ABCB11, EIF3A, EIF3H, DLK1, LIN7A, HDAC3, NR1I2, ARHGEF7, MCM3AP, EIF2S2, KALRN, PAPSS2, VCY,
SLC33A1, NOLC1, NOG, MFHAS1, CYTH1, GPR52, CER1, NRXN3, MED17, ITM2A, MAGED1, FXR2, CCL4L2, MAD2L1BP, PLCH2, SFI1, ARHGAP11A, TLK1, LRRC37A, TELO2, MFN2, NR1H4, REC8, HNRNPDL, TANK,
SRA1, HCN4, SH2D3A, EDIL3, FEM1B, BCAP31, OLIG2, CDK2AP2, SIGMAR1, CITED2, SEMA4B, MAB21L2, TRAPPC2B, SH2B2, ARPP21, RNPS1, SUB1, IMMT, NUDT21, RPP14, AP4S1, BAZ1A, KLF12, NLGN4Y, NLGN1,
P2RX2, MAST1, SORCS3, MYO16, KDM1A, NCOA6, ARHGAP26, KIF1B, CLASP2, FBXO28, DMXL2, SRGAP2, ATP13A2, SRRM2, CLDN14, SH3BP4, CADM1, GSPT2, BAMBI, MXRA5, CHMP2B, UPF2, CHD5, INTS1, ANKRD1,
FILIP1, ZNF544, RBMX, UBE2S, PCLO, LAMTOR2, GIT1, CTNNA3, MYL11, PSAT1, NXPH1, CALY, SLC45A1, SHANK1, TBX22, ENFL2, NOSIP, COQ4, CEP83, HSD17B12, CDKL3, BFAR, WT1-AS, ZNF589, WDR83OS,
VCX2, SCLY, OTUD6B, SF3B6, CNTN5, PCDH18, LEPROT, MED18, SARS2, ULK4, TESC, SOBP, ODAD2, SBNO1, UBA6, DNAI7, CHDH, LGR4, TRPV6, ELMOD1, ENOSF1, KIF16B, ZNF407, BCAS4, TMEM127,
CCDC88A, CDK5RAP2, LRP2BP, SLC50A1, PCDHGA10, SLC2A4RG, KCMF1, COQ8A, CHMP1B, ZNF630, GJD2, AICDA, STARD9, SRGAP1, WDR35, NLGN2, PCDH10, KCNT1, CIP2A, PRODH2, TRPV4, ELAC2, BCORL1, FAM111A, MRPS14,
TSPYL2, SLC39A8, TOR3A, INF2, REEP1, PRRG4, FTO, ICE2, LIN28A, CARF, RABEP2, MINDY3, ASRGL1, NAA50, TET1, PPP1R2C, SRCIN1, MAP1LC3B, TMPRSS13, USP44, ELMOD3, GARNL3, TMEM185A, KDM2B, SLC9A7,
PPP1R15B, TANC1, LMLN, HS6ST2, ERI1, STARD13, SCARF2, BOD1, MTRFR, C1orf105, G6PC3, SLC38A5, CADPS2, SFXN1, IFT43, CSMD3, SLC22A12, AGAP1, TWIST2, TAF8, MACROD2, RSS, MPP7, PDIK1L, ZNF385B,
RASGEF1B, STOML3, FSIP1, AFG2A, ZCCHC12, DNAJB1P1, ANO6, DIPK2A, KIF6, FERD3L, HEPACAM2, NEGR1, NPAS4, HCA1, KCTD21, CXCL17, SLC9C2, UNC80, EPHA6, P2RY8, AMIGO2, SVBP, MRX82, CCL4L1, SLC6A17,
LOC389895, MIRLET7F2, MIR98, VCX3B, DBX2, CFAP144, GLRA4, HPE8, CBX3P2, POTEF, PSS, MRT4, PTLS, LOC101928437, LINC00237, UPK3B, RN7SL263P, H3P8
